actin cables present in increased numbers
Schizosaccharomyces pombe, PomBase single-locus phenotype annotations

A physical cellular phenotype observed in the vegetative growth phase of the life cycle in which cells contain more actin cables than normal.

Identifier: FYPO:0006027
Synonyms: actin cables present in increased numbers during vegetative growth; extra actin cables present; formin-nucleated actin cables present in increased numbers
Parent terms: is a abnormal subcellular component during vegetative growth
Child terms with annotated genes: actin cables present in increased numbers during cytokinesis (1)

Genes whose perturbation gives this phenotype (2):
- fim1 (fimbrin): fim1-A2 (partial_amino_acid_deletion, Overexpression, microscopy) PMID:11694585; fim1-A12 (partial_amino_acid_deletion, Overexpression, microscopy) PMID:11694585
- tea4 (tip elongation aberrant protein Tea4): tea4+ (wild_type, Overexpression, microscopy) PMID:15809031

Further genes annotated to more specific terms (1):
cdc12
